# proteasome-associated autoinflammatory syndrome

Organism: Homo sapiens
Source: DISEASES (Jensen lab), knowledge channel; confidence from 1 to 5

An autoinflammatory disease that is characterized by early onset, dermatitis, dysregulation of the immune response and variable features of recurrent fever, joint contractures, lipodystrophy, hepatosplenomegaly, anemia and calcifications.

Genes annotated directly (1):
- PSMB8 (proteasome 20S subunit beta 8): confidence 5, MedlinePlus

Identifier: DOID:0060913
Synonyms: proteasome-associated autoinflammatory syndromes; PROTEOSOME-ASSOCIATED AUTOINFLAMMATORY SYNDROME
Parent terms: is a autoinflammatory disease; is a lipodystrophy; is a Hereditary Autoinflammatory Diseases
Child terms with annotated genes: proteasome-associated autoinflammatory syndrome 1 (1)
